Organism: Homo sapiens
Source: ChEA3 tissue library, osteoblast
Content: genes co-expressed with the factor in samples of this tissue

Co-expressed genes (300):
NECTIN4-AS1, CABP4, IGHVII-30-43, XKR4, MEFV, CASP16P, USHBP1, POU2AF1, C12orf60, HLA-V, TCEANC2, MORN3, SLC9A4, CEACAM22P, FAM153A, H2BC26, SLC11A1, IKZF3, LAIR1, SLC5A5, LRMDA, CSF2RA, SCIMP, TCF23, SAG,
CACNG8, RP11-467J12.4, DNAAF1, RP11-566K19.12, MOGAT3, AL354828.2, CFAP92, RP11-814E24.1, CDHR4, CCR4, SIGLEC10, DUX4L19, RP11-2I17.1, SLC16A10, MYT1L, C22orf46P, ABHD12B, DCX, PALM3, ITGAX, GPR82, GDF11, MYO3B, C1orf115, PYHIN1,
EIF4E1B, FBXW4, ACKR2, MROH7, AC007347.1, RP11-153M7.3, AC073657.1, PLEKHA4, MACC1, VWA5B1, HINT3, PRSS27, NIBAN3, HNRNPA1P54, ADIPOQ, AC110926.4, NET1, SPATA21, RASSF3, PCDH11Y, ZSWIM9, CTC-281F24.3, CNDP1, NSRP1, MAS1,
TNFRSF9, ASPHD1, IFT54, CREB3L3, CTB-134H23.3, HYAL4, CTB-159G17.3, SSTR2, TRAK2, RP11-10O17.1, MCF2L2, VSIG1, SLC14A2, ESF1, RPS6KA5, LCK, NUDT16, HTR3E, CHRNA7, KLB, GSG1L, NPFFR1, ADGRV1, FAM74A4, RNFT2,
ZNF354B, ORC4, RP11-216M21.1, LRG1, AL049794.1, RBM47, RP4-701O16.5, AC073065.3, RP11-483E23.2, GAB2, CYP4F8, NDUFV3, SLC27A5, MTURN, HAMP, CFAP74, CENPB, RP11-231P20.2, ARL5C, IYD, CYP1A2, RBM22P2, CA11, LIN28A, PABIR3,
WDR43, XKR9, MYOZ3, OR1X1P, ZNF101, MARVELD3, IGHVII-20-3, RHBG, CACNA1F, PTPN7, ZNF326, AP4S1, MYO15A, CIMIP5, LRRC69, CYP4B1, REDIC1, FAM221A, YWHAQP5, ZC3H11D, PNLIPRP1, BTNL9, KIR3DX1, ALDH1L1, ELAVL4,
RPL21P122, GDPGP1, STUM, ZC3H8, NUGGC, RP11-492D6.3, HMGB1P39, GRAMD4P3, ZBTB8B, KCNJ5, ALG14, SH2D3A, FUT2, EPPIN, SPACA6, ASB3, SLC4A1, HP, PRB1, ITGAL, GCNT3, HBG2, EPB41L4A, AP005901.1, KLHL6,
NSG1, SLC24A4, CA5A, DOCK8, GREB1, C15orf40, LILRA5, TVP23C, MTFMT, RASGRP3, AL645728.1, PSMG4, TVP23A, SNX8, CDH12, TSLIG3C, SYP, SVOPL, LDHBP1, SLFN12L, ANKRD62, BCL2L2, GUCY2EP, TMEM45B, CTC-539A10.7,
UPB1, TMEM105, CCDC90B, ZNF891, TMEM266, KCNJ6, WDPCP, DRC8, GLIPR1L2, SSX2B, PKP4, SLC35E3, RP11-169L17.3, HNRNPA1P40, ZNF850, RNF20, SCN2B, TAF15, CD33, CFAP54, C1orf210, NWD1, ZNF707, SLC25A45, GABRG3,
PSMC3IP, RAB11FIP4, ZNF383, PIWIL3, BNIP3P28, CFAP221, GFI1B, MUC4, IGIP, ACBD7, NFKBIB, AC004824.1, AC004824.2, P2RX5-TAX1BP3, NDUFAF6, DPY19L2P2, ZC3H12D, HERC2P5, AC011380.8, SLC34A1, GXYLT1, TMPRSS3, A2ML1, AGBL1, HIRIP3,
HERC2P8, OLA1P3, ARHGAP11A, UTP11, OPHN1, ANP32B, APOBEC3A, CA14, HMCN2, RP11-308D16.2, KLHL33, CCL5, CYSLTR1, AL353898.1, LCN8, ZAN, TMBIM7P, GNRHR2, SLC3A1, IL40, OR4C3, STAP2, AC131263.1, FUT1, KLC3,
MYLK3, CYP4F11, TAF3, PRSS40A, BNIP3P37, PGPEP1, ROPN1B, RIMS2, RP11-804M7.1, ZNF665, CACNA1D, ZNF774, MS4A7, AC005086.2, WDR74, RP11-111M22.2, MTO1, IGHG1, TMEM182, TBC1D30, CEACAM1, KLRD1, CYTH4, RIC3, RP11-331G2.6

Transcription factor: ZNF835 (zinc finger protein 835)
